Organism: Sus scrofa
Source: Gene Ontology annotations
Aspect: biological process
Evidence codes: IBA biological aspect of ancestor; IEA electronic annotation

Genes annotated directly (4):
- RACGAP1 (Rac GTPase activating protein 1): involved in, IEA
- SLC26A7 (solute carrier family 26 member 7): involved in, IBA; IEA
- SLC26A8 (solute carrier family 26 member 8): involved in, IBA; IEA
- UCP2 (uncoupling protein 2): involved in, IEA

Genes annotated directly: involved in, IBA (4):
SLC13A1 SLC25A10 SLC26A10 SLC26A9

Genes annotated directly: involved in, IEA; IBA (7):
SLC26A4, SLC26A3, SLC26A6, SLC26A2, SLC26A1, SLC26A5, SLC26A11

GO term: sulfate transmembrane transport
The directed movement of sulfate across a membrane.
Identifier: GO:1902358
Synonyms: sulphate transport
Parent terms: is a inorganic anion transport; is a transmembrane transport; is a sulfur compound transport
